microRNA set: negative regulation of pancreatic stellate cell proliferation (GO:2000230)
Species: Rattus norvegicus
Database: miEAA, GO Annotations indirect mature

microRNAs (1):
- rno-miR-27a-5p
